Organism: Homo sapiens
Source: miEAA, NPInter mature

microRNAs (2):
- hsa-miR-192-3p
- hsa-miR-215-5p

microRNA set: RP11-241J12.3
